# c1 inhibitor deficiency

Organism: Homo sapiens
Source: Harmonizome dataset DISEASES Text-mining Gene-Disease Association Evidence Scores
Set type: disease
Association: gene-disease associations from automated text-mining of biomedical literature
Measurement: association by text-mining

A complement deficiency that is a functional deficiency in the complement component C1 inhibitor leading to hereditary angioedema (HAE) involving swelling due to leakage of fluid from blood vessels into connective tissue. (Human Disease Ontology, DOID_0060002)

Genes (34):
KNG1, SERPING1, F12, KRTAP10-9, PRCP, KLKB1, C1S, MASP2, SERPINA4, ACE, MASP1, DNPH1, KRT1, C1R, CD2BP2, B4GALT1, FCN3, C1QBP, F11, FCN2, PLCH2, SERPINF2, C4A, HSP90AA1, BDKRB2,
SERPINB1, PFDN4, KLK1, WDFY2, SH2D1A, CTSG, FGD1, CMA1, HLA-DQA1
